Thyroid agenesis
Homo sapiens, Human Phenotype Ontology gene annotations

The congenital absence of the thyroid gland.

Identifier: HP:0008191
Parent terms: is a Aplasia/Hypoplasia of the thyroid gland

Genes with this phenotype in their diseases (7):
- FOXE1 (forkhead box E1): Athyreosis (ORPHA:95713, very frequent); Bamforth-Lazarus syndrome (OMIM:241850, 8/9); Bamforth-Lazarus syndrome (ORPHA:1226, very frequent)
- KAT6B (lysine acetyltransferase 6B): Blepharophimosis-intellectual disability syndrome, SBBYS type (ORPHA:3047, frequent)
- NKX2-1 (NK2 homeobox 1): Athyreosis (ORPHA:95713, very frequent)
- NKX2-5 (NK2 homeobox 5): hypothyroidism, congenital, nongoitrous, 5 (OMIM:225250, 1/4); Athyreosis (ORPHA:95713, very frequent)
- PAX8 (paired box 8): Athyreosis (ORPHA:95713, very frequent); hypothyroidism, congenital, nongoitrous, 2 (OMIM:218700, 1/5)
- SLC26A4 (solute carrier family 26 member 4): Athyreosis (ORPHA:95713, very frequent)
- TSHR (thyroid stimulating hormone receptor): Athyreosis (ORPHA:95713, very frequent)

Genes in whose patients this phenotype was looked for and not seen (1):
- EPG5 (ectopic P-granules 5 autophagy tethering factor): neurodevelopmental disorder with parkinsonism or other movement abnormalities (OMIM:621506, 0/11)
